Organism: Homo sapiens
Source: Alliance of Genome Resources disease annotations
Evidence codes: IEA electronic annotation

Associated genes (1):
- PTPN11 (protein tyrosine phosphatase non-receptor type 11): implicated via orthology, IEA based on Ptpn11 (Mmu)

Further genes annotated to more specific terms (2):
BRAF, RAF1

Disease: Noonan syndrome with multiple lentigines
A RASopathy that is characterized by autosomal dominant inheritance of brown skin spots called lentigines that are similar to freckles, heart defects, widely spaced eyes a sunken chest or protruding chest and short stature.
Identifier: DOID:14291
Synonyms: Capute-Rimoin-Konigsmark-Esterly-Richardson syndrome; Cardiocutaneous syndrome; cardio cutaneous syndrome; cardio-cutaneous syndromes; Cardiomyopathic Lentiginoses; Cardiomyopathic Lentiginosis
Parent terms: is a autosomal dominant disease; is a RASopathy; is a congenital heart disease; is a syndrome; is a pulmonary valve stenosis; is a Lentigo; is a Multiple Abnormalities; is a Craniofacial Abnormalities
Child terms with annotated genes: Noonan syndrome with multiple lentigines 1 (1); Noonan syndrome with multiple lentigines 2 (1); Noonan syndrome with multiple lentigines 3 (1)
